# Glycogen breakdown (glycogenolysis)

Organism: Homo sapiens
Source: Harmonizome dataset Reactome Pathways 2024
Set type: pathway
Association: protein-pathway associations from curated pathways
Measurement: association by literature curation

Genes (14):
PHKA2, PYGB, AGL, PHKG2, GYG2, GYG1, PHKG1, PYGM, GAA, PHKB, CALM1, PGM1, PYGL, PHKA1

Link: https://reactome.org/PathwayBrowser/#/R-HSA-70221
